Organism: Mus musculus
Source: Enrichr library MGI Mammalian Phenotype Level 4 2024
Set type: genes associated with a phenotype
Resource: http://www.informatics.jax.org/

Genes (37):
Atoh1, Atp2b2, Cachd1, Cacna1d, Cdh23, Cep78, Chd7, Chrna9, Cldn11, Cobl, Coch, Elmod3, Eps8l2, Ercc1, Eya4, Gabra5, Gabrb2, Gas2, Grid1, Grxcr2, Lmna, Marveld2, Hgf, Ocm, Rpl38,
Scarb2, Slc19a2, Slc26a5, Smpx, Srrm4, Tecta, Tectb, Tmem63b, Ucn, Ush2a, Wbp2, Whrn

Gene list: Abnormal Distortion Product Otoacoustic Emission MP:0004736
